PMC6220322 F8
Homo sapiens, Enrichr library PFOCR Pathways 2023

Study: PMC6220322
Set type: genes read from a pathway figure of a published paper
Resource: https://pfocr.wikipathways.org/

Genes (18):
ALDOA, ALDOB, COX5A, FBP1, G6PC1, G6PD, G6PDX, HK2, IDH2, LDHA, LDHB, NDUFA5, PDHA1, PFKL, PGD, PGLS, SDHB, UQCRB
